Phenotype: delayed reproductive maturity
Species: Caenorhabditis elegans
Database: WormBase phenotype annotations
Description: The animal's ability to reproduce, or start of reproduction occurs later than that observed for control animals.
Identifier: WBPhenotype:0002079
Parent terms: is a developmental delay postembryonic

Genes whose perturbation gives this phenotype (6):
- B0035.20 (ncRNA): (allele) WBPaper00051536
- ins-6 (putative insulin-like peptide beta-type 5): (allele) WBPaper00066192
- mttu-1 (putative mitochondrial tRNA-specific 2-thiouridylase 1): (allele) WBPaper00051536
- nath-10 (RNA cytidine acetyltransferase): (allele) WBPaper00040608
- rict-1 (RICTOR_N domain-containing protein;Rapamycin-insensitive companion of mTOR domain-containing protein): (allele) WBPaper00067247
- taf-4 (Transcription initiation factor TFIID subunit 4): (RNAi) WBPaper00044281
